BIM 23268
Homo sapiens, Probes & Drugs

Targets (5):
- SSTR1 (somatostatin receptor 1): biochemical pActivity 7.74
- SSTR2 (somatostatin receptor 2): biochemical pActivity 7.82
- SSTR3 (somatostatin receptor 3): biochemical pActivity 7.21
- SSTR4 (somatostatin receptor 4): biochemical pActivity 7.79
- SSTR5 (somatostatin receptor 5): biochemical pActivity 9.43
